Organism: Homo sapiens
Source: ChEA3, GTEx co-expression library
Content: the 300 genes whose expression follows the factor's most closely across GTEx samples

Co-expressed genes (300):
ZSCAN21, RNASEH1, ZCCHC4, DDX19A, ANAPC10, COPS2, RRP15, UBE3C, GPN3, KRR1, MCPH1, NUFIP1, EIF2S1, RIOK2, TIMM23B, ENY2, SRFBP1, PAIP1, DNAJC24, TATDN1, NSMCE2, RRN3, CEBPZ, PLAA, PRKRA,
ZNF778, ALKBH8, STYX, TSR1, DHX29, FYTTD1, RWDD2B, IPO7, UTP11, ZNF383, HAT1, POLR1F, ABCB10, CDC5L, E2F6, AIMP1, APOOL, TTC33, RPAP3, UBE3A, MNAT1, PYROXD1, UBXN2A, KPNA3, FASTKD2,
ZNF639, KLHL20, GCFC2, PET117, SETD7, ZNF197, ZNF322, TIMM9, WDR70, AP4E1, CDV3, NDUFAF2, CSDE1, KPNA1, HMGN3-AS1, PRKAR2A, ZCCHC10, ABRAXAS1, BRF2, UTP4, TTF1, NAA30, FAM185A, METAP2, PSMC1,
STRN3, MBTPS2, ICE1, ADSL, TRMT61B, GEMIN2, OGFOD1, THAP1, KPNA4, PSMC2, RPF2, ALKBH3, ABRAXAS2, SATL1, NAA50, TPRKB, MTERF3, ASNSD1, BPNT2, TRAPPC2B, USP14, CDC37L1, GBE1, TANGO6, GTPBP8,
NAA15, UTP23, WBP4, CUL5, KLHL27, PRPF18, VPS37A, ZNF805, NAF1, MYNN, PSMA7, DPM1, PDCD2L, RDH14, ZRANB3, ZNF84, SYNC, MTDH, USO1, INTS12, AIMP2, CCDC59, MTREX, WDCP, CUL4A,
COA7, ATF1, PSMA2, CUL2, SDAD1, TYW2, UBIAD1, SEC23A, TFB2M, PURA, GEMIN5, PDAP1, C5orf22, TBX15, NOL10, AMOTL1, ZC3HC1, SLC25A46, ALG11, USP9X, TRIM32, SMN1, RWDD1, PSMA3, ATE1,
PPP3CC, MAPKAPK5, PSMD7, RWDD4, DCUN1D5, TAF5L, PSMD12, NHEJ1, ERCC4, USP39, B3GALNT2, MRPL36, MAP3K20, MIX23, MMADHC, RAB30-DT, KARS1, BECN1, CLIP1, ZNF70, SPRTN, PSMA1, NOL11, KCTD18, PNO1,
YME1L1, PHTF2, RBM27, TSTD2, HCFC2, NEDD4, EIF3A, RRAS2, TMEM186, EIF3J, OTUD6B, ATP6AP1, PRKAB2, MAK16, DYM, BCL2L13, MTFMT, ABCF2, MRPS18C, EIF2B3, RSL1D1, AIRIM, ZNF485, PRIMPOL, LTV1,
ZNG1B, MED4, NFIC, NOP14, HOXC10, CPSF2, PHF20, CEP20, NRIP1, NARS2, ECPAS, MRPL9, RPS6KB1, GTPBP4, IMMP2L, ZNF790, NEDD1, URB2, CFL2, PUS7, NANP, TSTD3P, DDX50, CLCC1, HOXC9,
MBNL1, YTHDF3, ZNF35, NAA35, MRPS17, KIAA1143, POLR2B, SAAL1, RAD23B, DPH6, EEF1AKMT1, KANSL2, SRR, ZNF507, STAG1, WDR43, TRMT10C, LSM1, ERCC8, CBLL1, ANO6, GNPAT, CNBP, RMP64, WDR3,
MPHOSPH10, RRS1, DHX36, ARMC8, PSMD11, ZDHHC4, ZCWPW2, AVEN, MRPL1, MITF, UFD1, UTP15, PITPNA-AS1, ALKBH1, RAD23A, KCMF1, FAM133B, NUP54, SLAIN2, CASP8AP2, CHRAC1, UBR1, DNAJC21, TGS1, SNORA31B,
RINT1, USP16, HYKK, ABCF1, RFXAP, NOM1, MBNL1-AS1, MMAA, METTL15, GFM1, RXYLT1, BFAR, USP38, BOD1, DDX1, SVIL, TMEM38B, MRPL39, TBCE, MEMO1, TTC27, ABCB7, ZNF354C, EIF2S2, TMA16

Transcription factor: PCGF6 (polycomb group ring finger 6)
